Organism: Dictyostelium discoideum
Source: Gene Ontology annotations
Aspect: molecular function
Evidence codes: IDA direct assay

Genes annotated directly (1):
- dhcA (cytoplasmic dynein heavy chain): enables, IDA PMID:2153057

GO term: CTPase activity
Catalysis of the reaction: CTP + H2O = CDP + H+ + phosphate. May or may not be coupled to another reaction.
Identifier: GO:0043273
Synonyms: cytidine triphosphatase activity
Parent terms: is a ribonucleoside triphosphate phosphatase activity
